MIS12/MIND type complex
Candidozyma auris, Gene Ontology annotations

A multiprotein kinetochore subcomplex that binds to centromeric chromatin and forms part of the outer kinetochore. It helps to recruit outer kinetochore subunits that will bind to microtubules. In humans, it consists of MIS12, DSN1, NSL1 and PMF1.

Identifier: GO:0000444
Synonyms: MIND complex
Parent terms: is a outer kinetochore
Aspect: cellular component
Evidence codes: IEA electronic annotation

Genes annotated directly (1):
- B9J08_003398: part of, IEA
